Organism: Homo sapiens
Source: miEAA, miRWalk GO mature

microRNAs (13):
hsa-miR-1-3p hsa-miR-125b-5p hsa-miR-1296-5p hsa-miR-186-5p hsa-miR-196a-5p hsa-miR-19b-1-5p hsa-miR-324-3p hsa-miR-331-3p hsa-miR-455-3p hsa-miR-615-3p hsa-miR-758-3p hsa-miR-92a-3p hsa-miR-93-5p

microRNA set: GO0048755 branching morphogenesis of a nerve
